CHAF1B
Homo sapiens, miEAA, miRTarBase mature

microRNAs (76):
hsa-miR-1-3p, hsa-miR-1-5p, hsa-miR-10a-5p, hsa-miR-10b-5p, hsa-miR-1277-5p, hsa-miR-1285-3p, hsa-miR-147a, hsa-miR-154-3p, hsa-miR-155-5p, hsa-miR-190a-3p, hsa-miR-193b-3p, hsa-miR-193b-5p, hsa-miR-196a-3p, hsa-miR-223-5p, hsa-miR-23a-5p, hsa-miR-23b-5p, hsa-miR-3170, hsa-miR-3187-3p, hsa-miR-3187-5p, hsa-miR-329-3p, hsa-miR-339-5p, hsa-miR-362-3p, hsa-miR-3667-5p, hsa-miR-371a-5p, hsa-miR-371b-5p,
hsa-miR-372-5p, hsa-miR-373-5p, hsa-miR-3911, hsa-miR-3924, hsa-miR-3941, hsa-miR-4252, hsa-miR-4421, hsa-miR-4435, hsa-miR-451b, hsa-miR-4696, hsa-miR-4701-5p, hsa-miR-4716-5p, hsa-miR-4725-5p, hsa-miR-4781-3p, hsa-miR-4789-3p, hsa-miR-4789-5p, hsa-miR-4793-3p, hsa-miR-484, hsa-miR-487a-3p, hsa-miR-5011-5p, hsa-miR-508-5p, hsa-miR-511-3p, hsa-miR-5189-5p, hsa-miR-548s, hsa-miR-5699-3p,
hsa-miR-574-5p, hsa-miR-581, hsa-miR-588, hsa-miR-603, hsa-miR-612, hsa-miR-616-5p, hsa-miR-644a, hsa-miR-6501-3p, hsa-miR-6512-3p, hsa-miR-661, hsa-miR-6720-5p, hsa-miR-6741-5p, hsa-miR-6748-5p, hsa-miR-6759-5p, hsa-miR-6793-5p, hsa-miR-6818-5p, hsa-miR-6832-5p, hsa-miR-6849-3p, hsa-miR-6855-5p, hsa-miR-6860, hsa-miR-6867-5p, hsa-miR-6890-5p, hsa-miR-766-3p, hsa-miR-7703, hsa-miR-8485,
hsa-miR-939-3p
